GO term: oxidoreductase activity, acting on the CH-OH group of donors, oxygen as acceptor
Species: Gallus gallus
Database: Gene Ontology annotations
Description: Catalysis of an oxidation-reduction (redox) reaction in which a CH-OH group acts as a hydrogen or electron donor and reduces an oxygen molecule.
Identifier: GO:0016899
Parent terms: is a oxidoreductase activity, acting on CH-OH group of donors
Child terms with annotated genes: D-arabinono-1,4-lactone oxidase activity (1); (S)-2-hydroxy-acid oxidase activity (2); long-chain-alcohol oxidase activity (1); L-gulonolactone oxidase activity (1)
Aspect: molecular function
Evidence codes: IEA electronic annotation

Genes annotated directly (1):
- LOC770996 (L-gulonolactone oxidase-like): enables, IEA

Further genes annotated to more specific terms (3):
ALDH3A2, HAO1, HAO2
